Organism: Homo sapiens
Source: Enrichr library DisGeNET
Set type: genes associated with a disease
Resource: https://www.disgenet.org

Genes (40):
- ATXN1 (ataxin 1)
- EGFR (epidermal growth factor receptor)
- CCND1 (cyclin D1)
- SCN7A (sodium voltage-gated channel alpha subunit 7)
- MCC (MCC regulator of Wnt signaling pathway)
- NR4A2 (nuclear receptor subfamily 4 group A member 2)
- CNNM4 (cyclin and CBS domain divalent metal cation transport mediator 4)
- PTGS1 (prostaglandin-endoperoxide synthase 1)
- CASP3 (caspase 3)
- APC (APC regulator of Wnt signaling pathway)
- NBAS (NBAS subunit of NRZ tethering complex)
- RAB25 (RAB25, member RAS oncogene family)
- OLFM4 (olfactomedin 4)
- YWHAZ (tyrosine 3-monooxygenase/tryptophan 5-monooxygenase activation protein zeta)
- GDF15 (growth differentiation factor 15)
- GUCA2A (guanylate cyclase activator 2A)
- DIABLO (diablo IAP-binding mitochondrial protein)
- JUN (Jun proto-oncogene, AP-1 transcription factor subunit)
- TFAP2A (transcription factor AP-2 alpha)
- PPARD (peroxisome proliferator activated receptor delta)
- SPP1 (secreted phosphoprotein 1)
- MSH2 (mutS homolog 2)
- EGF (epidermal growth factor)
- NAGLU (N-acetyl-alpha-glucosaminidase)
- CTNNB1 (catenin beta 1)
- CDX2 (caudal type homeobox 2)
- DCLK1 (doublecortin like kinase 1)
- MSTN (myostatin)
- PTGS2 (prostaglandin-endoperoxide synthase 2)
- GUCA2B (guanylate cyclase activator 2B)
- MT-CO2 (mitochondrially encoded cytochrome c oxidase II)
- VEGFA (vascular endothelial growth factor A)
- KRIT1 (KRIT1 ankyrin repeat containing)
- TCF4 (transcription factor 4)
- PLA2G1B (phospholipase A2 group IB)
- NKD1 (NKD inhibitor of Wnt signaling pathway 1)
- PLB1 (phospholipase B1)
- PLA2G2A (phospholipase A2 group IIA)
- SMC3 (structural maintenance of chromosomes 3)
- DICER1 (dicer 1, ribonuclease III)

Set: Intestinal Polyps
